Transcription factor: MSANTD3 (Myb/SANT DNA binding domain containing 3)
Species: Homo sapiens
Database: ChEA3 tissue library, circulatory
Content: genes co-expressed with the factor in samples of this tissue

Co-expressed genes (300):
RNF19B, GLTP, STARD3NL, PACC1, CNOT11, PTPMT1, ADTRP, KMT5A, EXO5, POLR2D, MRPL44, PAK1IP1, CDCA4, NETO2, EIF5A, RUMY1, MICB, GTF3C5, CHRNA5, ACTB, TAF11, RANBP1, RAB8A, CDK2, CENPL,
RUMY4, SASS6, ADNP2, GNAZ, SRRD, FXN, TOMM22, RUMY2, SNRNP40, ZNF202, TIPIN, ELOA, GLOD4, BOLA3, SRPK1, HNRNPL, ELP6, SHH, DHX57, VMA12, NDUFAF4, JPT1, AUNIP, EPHX4, CDC25A,
XTBD1, MTA2, SKA1, BCL10, MRPS16, RP11-61N20.3, TUBA5P, C4orf46, ERH, PSMG3, PSMC3IP, PUS7, TNFSF15, CSTF1, RIOX1, ASPHD2, CCDC43, IQGAP3, ENKUR, ODF2, GATAD2A, PEDS1, TRIML2, NIP7, AARSD1,
SRSF9, PDE6D, COQ2, ATG16L1, BABAM1, POLR1C, ARPC4, NR2C2AP, PFAS, PHEX, TXNL4B, BAP1, FANCD2, NDC1, HNRNPCP1, PAX9, RPP30, H4C15, PSMD12, RAET1K, TIMM50, DNAJA2, MSANTD3-TMEFF1, WDR76, PRMT6,
POLD3, LSM14B, WDR43, TEX15, ARL6IP6, EMC8, TRAM1L1, CBFB, ORMDL2, VIL1, GPR37, TIMM44, DPF1, DNMT3B, FAM182B, RP11-717K11.2, TIMM22, ZNHIT1, NRIP3, RASSF3, ZNF35, MAZ, CHRAC1, COX10, ATP5F1A,
BID, NF2, COX7B, SET, VSIG10, PRDX1, CCT2, TMEM183A, USP27X, MCM3, COA6, MRPS35, C1orf174, CHEK1, SLC35F2, MAK16, UBE2G1, ABT1, DNAAF2, GTF2E2, POLE3, AIRIM, UCK2, HCCS, VPS33A,
PRIM2, SLC25A51, GINS1, NIPA2, FAF1, FANCF, ZNF317, HOXC9, SCAND3, WDCP, NUTF2, PPAT, JPT2, KCNJ16, CENPQ, EIF2S3B, STEEP1, GABBR2, YTHDF1, MALL, EBP, WNT3, CNOT7, YWHAE, RCC2,
CREG2, DUSP7, FAM74A4, OXSM, PLEKHA8P1, HYLS1, LRRC47, CMC4, NOP16, PIGW, KIF3B, NCS1, TACO1, SMS, RALA, GTF2H2B, MREG, YARS2, C1QBP, NANP, IGHMBP2, PGAM5, PSMG1, DEDD, CENPN,
FANCE, TUSC1, MEAF6, KPNB1, INPP5F, ZWINT, KCTD1, GRWD1, TCP1, PAX6, HDHD3, IFNGR2, E2F7, MRPL52, TIMM23, MRPL36, STK24, ARPIN-AP3S2, BCAP31, NCOA5, SMIM12, AHSA1, DPY19L1, NEIL2, SETD9,
PIGU, ZMYND19, COPS7B, CIAO3, MTHFSD, KLHL12, KLHDC7A, GLRX3, DSTNP2, RAD54B, HJURP, SAYSD1, FABP5P3, ASIC2, LSM6, STYK1, PWP1, UPK3BL1, CEP15, GOT2, NUP93, RP11-613H2.2, GRIP1, ZC3HC1, LRRC8A,
PINX1, TRMT10A, NKRF, MRPL46, ZNF2, RHNO1, ARX, LSM5, HARS2, GPN1, DPP6, METTL16, SAAL1, ZNF212, RP11-835E18.4, MRPS17, FIS1, RRP1B, PIMREG, NRAS, OSBPL6, IGF2BP3, RND2, CFAP157, INSYN2B,
AURKA, TBCCD1, CNOT9, VCF1, MIX23, SDHB, ULK4P2, MARCKS, PPP1R8, RPA2, RNF215, RP11-401N16.2, B3GALT1, SYT12, CFAP20, ABHD11, POM121B, CACNA1E, AC005086.2, ZC2HC1C, RNF7, WDHD1, NTAQ1, BEND3, NDUFS7
